smurf2
Homo sapiens, Harmonizome dataset GeneRIF Biological Term Annotations

SMAD specific E3 ubiquitin protein ligase 2.  (NCBI Entrez Gene Database, 64750)

Set type: biological term
Association: gene-biological term associations from literature-supported statements describing functions of genes
Measurement: association by literature curation

Genes (19):
- RHEB (Ras homolog, mTORC1 binding)
- SMURF1 (SMAD specific E3 ubiquitin protein ligase 1)
- RAP1B (RAP1B, member of RAS oncogene family)
- MAVS (mitochondrial antiviral signaling protein)
- SMURF2 (SMAD specific E3 ubiquitin protein ligase 2)
- TNFRSF1B (TNF receptor superfamily member 1B)
- MIR424 (microRNA 424)
- MAD2L1 (mitotic arrest deficient 2 like 1)
- KLF5 (KLF transcription factor 5)
- MTOR (mechanistic target of rapamycin kinase)
- TGFB1 (transforming growth factor beta 1)
- RIGI (RNA sensor RIG-I)
- TGFBR1 (transforming growth factor beta receptor 1)
- SMAD7 (SMAD family member 7)
- RNF11 (ring finger protein 11)
- RB1 (RB transcriptional corepressor 1)
- YY1 (YY1 transcription factor)
- TRAF2 (TNF receptor associated factor 2)
- HSPB1 (heat shock protein family B (small) member 1)
